spondyloepiphyseal dysplasia Kimberley type
Xenopus laevis, Alliance of Genome Resources disease annotations

A spondyloepiphyseal dysplasia that has material basis in heterozygous mutation in the ACAN gene on chromosome 15q26.1.

Identifier: DOID:0112282
Synonyms: SEDK
Parent terms: is a autosomal dominant disease; is a spondyloepiphyseal dysplasia
Evidence codes: IEA electronic annotation

Associated genes (2):
- acan.L (aggrecan L homeolog): implicated via orthology, IEA based on ACAN (Hsa)
- acan.S (aggrecan S homeolog): implicated via orthology, IEA based on ACAN (Hsa)
